Gene set: ball
Species: Homo sapiens
Database: Harmonizome dataset GeneRIF Biological Term Annotations
Description: A neoplasm of lymphoblasts committed to the B-cell lineage, typically composed of small to medium-sized blast cells. When the neoplasm involves predominantly the bone marrow and the peripheral blood, it is called precursor B lymphoblastic leukemia (B-cell acute lymphoblastic leukemia). When it involves nodal or extranodal sites, it is called B lymphoblastic lymphoma. (WHO, 2001) -- 2003 (Experimental Factor Ontology, EFO_0000094)
Set type: biological term
Association: gene-biological term associations from literature-supported statements describing functions of genes
Measurement: association by literature curation

Genes (51):
ABL1, ACE, ARID5B, CCL19, CCN2, CD14, CD1D, CD209, CD7, CD9, CDKN1A, CDKN2A, CDKN2B, CLEC4M, COL1A1, CRLF2, CTLA4, CXCL13, CYP2B6, EZH2, FCN2, IDH1, ITGB2, JAK2, KCNA4,
KIR2DL1, KMT2A, LGALS1, LMO2, MBL2, MDK, MMP9, MSI2, MTHFR, MYC, NGFR, NOTCH1, PAX5, PML, PROM1, PTEN, PVR, ROR1, SALL4, TNFRSF13C, TP53, TPMT, VPREB1, WT1, WWC1,
ZAP70
